prominosome
Danio rerio, Gene Ontology annotations

An extracellular membrane-bounded vesicle that contains prominin proteins (in mouse Prom1/CD33 or Prom2) and are found in body fluids including ventricular fluid, saliva, urine and seminal fluid. In the ventricular fluid of the developing mouse brain two major classes of these particles have been observed (P2 particles of 500-1000 nm and P4 particles of 50-80 nm) which likely originate from microvilli, primary cilia and/or the midbody of neuroepithelial cells. The physiological role is not known.

Identifier: GO:0071914
Synonyms: prominin-containing extracellular membrane vesicle
Parent terms: is a extracellular vesicle
Aspect: cellular component
Evidence codes: IBA biological aspect of ancestor

Genes annotated directly (1):
- prom1a (prominin 1a): is active in, IBA
